RNA-binding protein and cell line: RBM22 HepG2
Species: Homo sapiens
Database: ENCODE eCLIP, as collected in the RBP Gene Set Collection v1.0
Content: genes whose RNA carries reproducible eCLIP peaks of the protein in the named cell line

Bound RNAs (1279):
FREM1 HNRNPA2B1 MAP4K4 VWCE ASGR1 MAPK1IP1L AREL1 TEAD4 FBXO31 THAP4 EPHB4 C1orf159 CLUH CASC19 HACL2 SPTBN1 SREK1 GCDH RPS27L PARP1 ADISSP CCDC57 RNF126 NUP155 SUMO2
USP33 TERT RNU6-6P FOXN2 FLNA SLC17A9 SRCAP ELP1 AKR1A1 NPDC1 NAE1 TMEM63B PABPN1 CDIP1 GSTK1 ZNF629 RFC5 NUDT4 PLCG1 VAV2 LRP4 PTPRF FADS2 HLF PICK1
DNAJA1 SRSF6 PTGES2 RTEL1 FARP1 USP7 OSMR ATP5MC2 AP1AR PTGES3 WDR43 NEURL2 ASXL1 BOK EIF4G2 KANK1 ETV5 SKIC2 DCTN5 PSMC3 COL9A3 MKNK2 TKFC GFER ACBD3
RAE1 NSMF DDX11 TNRC6A XPO1 ITPA DNM2 TRAP1 EPHX2 BLOC1S5-TXNDC5 DESI1 TMEM161A LUC7L3 IFRD1 SLC2A9 ORC6 TNFRSF10B UNK CIC REXO4 LSM14A ENC1 ULK1 SF3B1 HNRNPF
XYLB STIL RNU6-35P OBSL1 TRIP12 TRIM16 SEC11A EEF2 PDK1 ASF1A ZNF451 DUS1L SMYD3 NUP58 SPIN1 TULP4 ZBTB1 NINL ITIH2 PEX5 MED15 SLC26A11 NAT9 RNF40 NBR2
PHF19 SNW1 PRPF8 LINC02754 TACC1 CPNE1 BTAF1 ELAVL1 RPL22 OSGIN2 PLXNB1 CSNK1D HARS1 TONSL NUP85 HDAC3 DANCR ZFAND2A THOP1 CCT4 MGRN1 UBE2V2 CEACAM1 CPB2 AKIRIN1
MLLT1 TCF7L2 CSNK1G2 TJP2 FADS1 KIF5B RPL17 NFIX NEURL4 NAT10 SRRT CTNNA1 TIMM44 SLC43A1 RNASET2 TGFBR2 PREB PTK2 WDR46 SNX14 PIGZ TNPO3 BAG6 AGPAT3 AGAP1
STAT1 ACTN1 POLR2C F7 GIGYF2 RALGAPA1 AMBP DENND4B SAFB2 IPO8 SCARB1 GAMT NFRKB RPL11 GALE RTKN CCND3 NPAS2 HCFC1 PNPLA2 GTF2IRD1 ORC2 DNAJC17 AKAP8 TIA1
FANCA ENTPD6 SLC16A3 CFB ZFAS1 SKP1 KPNB1 OSBPL2 TMEM39A TELO2 CHKA SBNO1 TMC6 SND1 TAF4 ATP11A IL32 ABCC6 CRTC1 PKD1P6-NPIPP1 MIDN TCP1 TMUB2 CHD6 CDHR3
RPS12P3 SOX2-OT MX2 CISD1 TMCO6 MYBBP1A HTT TRAF4 SLC25A33 LRP5 CCDC25 STK36 ITPRID2 FBXW11 POMP HNRNPH1 LINC01348 PSMD12 MCF2L POLR3E ASL SBF1 FXR1 KDELR2 CLNS1A
TLN1 NOP58 WDR45B PRDX3 PCSK6 SRC RFNG MAP3K14 PRH1 PKM LIMK2 PLXNB2 FUBP3 PUM3 UBAP2 RETSAT NFKBIA RBM12 ERBB3 ARAP1 GPX4 TMEM183A ABCC1 SNORD89 NFKBID
AMD1 CEP295 RCHY1 HMGN1 ITPR2 INTS11 IGF2R CCDC137 HNF4A OAZ1 IMPA1 WDR1 ACOX1 PHF20 PHLDA1 ILF3 PTPRS MAPK12 MYO1E EPAS1 AKR7A2 TK1 MCTS2 NIPSNAP1 RACK1
CAMSAP3 CYBA POLR1B RALY EIF3K SLC2A1 TMEM123 CCN2 NQO1 HNRNPU TMEM63A LINC03009 SCAF1 MLLT6 MAFG GRAMD1A PRRC2A PTMA KIF18B SLX9 RBM28 GNB1L ARHGEF40 SHANK2 TUBB4B
MOV10 SLC30A6 SNORD3B-1 EEF1A1 ZNF337 TMEM98 KLF10 PTCHD4 AP3D1 ABAT HSBP1L1 PCK2 BUB1 RPS3A NCOA3 BCAR1 BRWD1 VEGFA PPP1R10 TBC1D9B NAA20 CTNNB1 JAGN1 CCS LAP3
PEDS1-UBE2V1 KHSRP MICAL3 SEC13 DPY30 ITGB1 RNF213 PILRB RNU6-46P UBN1 CPSF1 FAT1 QKI DNMT1 LRP1 PCIF1 PSME4 MARCHF6 RASSF4 CSNK1E SLC38A2 CCNL2 JUP SELENOI IKBIP
ABCD4 MVK PGK1 UBC ATP6V0A1 ACAA1 ERRFI1 ASMER1 SLC25A39 ABTB2 IK FGFR4 ENOSF1 ATP9A RAB4A GAPDH NASP DDRGK1 CENPX QRICH2 CDK13 PHF5A GPR35 HINT1 P3H1
TROAP NAB2 PPP2R1A FDXR SRSF3 RBM5 ZFYVE27 IL17RB ARPP19 GTPBP4 UBE2Z TMEM150A ADIPOR2 PSMA3-AS1 QTGAL MTSS2 RAPGEF1 RPL38 CAB39 GATAD2A HDAC4 ETV4 PLOD3 WDFY2 SRP9
PPRC1 LRRC61 ABCD3 JMJD4 TXNDC5 PRPF31 RRP7BP BRD1 BHLHE40 GGT7 RNF121 RAB11FIP4 DNAJC5 SRP68 NDEL1 TUBA1B MYO18A PCGF2 SQSTM1 RANBP1 UBE2O UVSSA GLYR1 NT5C3A RIF1
AFMID BSDC1 RBM6 FCHSD2 SOS1 IFNGR2 GPATCH8 NUCLEOLIN SNHG29 RABL6 PIM3 HPN FAM120A SF3A3 CHD2 NOS1AP TSC2 CBLL1 TUBGCP6 RNF44 WARS2-AS1 ARHGEF10L GRB7 TRIM65 CEMIP2
ABCC2 INF2 DNAJB1 TIMM50 ANKRD11 PGS1 ARFGEF2 CCDC91 PUS10 PFN1 CYTH2 B4GALNT4 PRKAA2 DAPK3 RPS15A GMCL1 MARK2 SUPT6H HNRNPA1 NOAZFP WAC TNFRSF1A LONP1 THRAP3 SFXN2
MIX23 SETD5 SNHG12 RHOT2 RPS6KA3 PRR4 KDM5B PRRC2B UQCRH MRS2 CACNA2D4 RPS27A FOXP4 ATP5F1B TMEM181 HNRNPAB DAG1 STN1 ACADSB LSS BIRC2 FLNB HPS1 NME4 AVL9
WDR5 RASSF1 GAK KPNA2 ZCCHC10 GAS5 PCSK9 RABGGTA FNDC3B SLC39A14 ITGB5 GARRE1 NPC1 CLASRP MED13 LAMB1 ZNF292 CRELD1 RAB17 MICAL1 POLR3H OAF RANBP2 OGFR SFI1
CHRD PANK3 CALM2 LNPK SEMA4G DNAJA3 EFHC1 PLXND1 RMP64 DNMT3A MAGI1 ACTB SLC20A1 XRCC5 ECHDC2 TMEM43 MTX2 SH3PXD2A CENPT NPC1L1 MBTPS1 ADAT3 CHST15 KLF6 PRPSAP1
UGDH MLLT10 COG7 SYNJ2 PEDS1 VMP1 STAT3 CSNK2A1 GRK2 DDX17 SCARNA10 NSD2 ARHGEF1 CDS2 TRPV1 PCNA STAMBP NKD1 PAQR8 NUDCP1 ZNF217 NELFB C8orf44-SGK3 GRPEL1 PHRF1
SRRM2 MSI2 USP10 ABCB6 EIF3D APEH HNF1A-AS1 TEDC2 CNNM3 GCLM METTL17 GOLGA4 CDKN1B KIFC1 ARFRP1 INSR BSG LMAN1 DAZAP1 DEK TOP3B TRIM28 PCYT2 AP1G2 MPRIP
FAM193A TRAPPC12 ZDHHC20 SPG7 ASGR2 ATG16L2 EIF4A1 SUN2 TM4SF5 TAF1D TRIM24 RPL10A CARD10 LCAT INTS1 STRN4 UQCRC1 FASN TRMT1 OPLAH ZNF160 TMEM259 DHX34 TOP1 GSE1
KMT2B PPP6R2 COG4 CDK5RAP2 PRMT7 TTC38 MDC1 SREBF2 SEPTIN2 TNS3 CYP2W1 RREB1 MYH9 TXNL4A SS18L1 YTHDF2 DLC1 SCRIB DPYSL2 PDPR2P ALDH3A2 EIF5 ZMYM3 SMPD4 TMBIM1
NR1H4 ARPC2 BCL2L1 SORL1 USP37 RPS24 TDG LAMA5 NXN KLHDC10 INO80E TACC2 ZNF503 POLRMT TAS2R14 TMEM106A LDHA FGFR3 PRPF39 SNRNP70 NPTN E4F1 RSL24D1 AP5Z1 PFKL
SLC30A1 FZD5 MICALL2 SHB DMKN ARL16 COPA XPO4 APBB2 RBM12B RPS6 BLTP2 ACSF2 TEAD3 RPL21P118 RPN2 BNIP3 TNRC18 SLC5A6 INPP5D RPL3 SNX5 SLC38A10 ALDH18A1 UHRF1
KHDRBS1 GGA2 CARS2 CDK5RAP1 MEGF6 SKIC8 NOP53 CLCN6 MOB2 SNTB1 TCF3 TSR1 GBA2 STX18-AS1 PLLP AJUBA SLCO4A1 EPS8L2 EGF KCNQ1OT1 PTK7 RPS19 ARFGAP1 CA5A EIF4B
POLD1 AFG3L1P RBM39 UBP1 SUMF1 KLC1 HK2 AGFG2 SLC35D2 VGLL4 HDLBP EDEM1 RPL5 STAG3L5P-PVRIG2P-PILRB VDAC1 KDM2B LMTK2 MTRR ADAR HNRNPA3 BRD9 ATF4 HMGN2 FTSJ3 MINK1
ING1 PTPN12 CTDSP2 SRSF5 PTBP1 ZNF496 DOP1A SNRPA1 STAT2 PLOD2 PGPEP1 PABPC4 NDE1 POR CAPZA1 MSL1 ARHGEF16 DHRS2 GK SEC23A ITCH XRN2 GTF3C5 SFPQ FRAS1
DPH1 CABIN1 GEMIN8 IRX3 ETFB CAPN7 SRSF2 NRIP1 CEP43 TBCEL-TECTA GCN1 ANKLE2 RPS25 BCL2L2-PABPN1 PAH SARDH TBC1D16 CNIH1 PKD1P6 IP6K2 VWA1 MTSS1 BAIAP2 ELOVL1 DPM1
HIF1A SREBF1 NCAPD2 MTA1 MTG2 CHD1L DGCR8 TTYH3 RNU6-45P PRP4K GCKR MXRA7 CYTH1 PI4KB RTEL1-TNFRSF6B ACBD4 PTTG1IP TMEM214 LMO7 PPP4C TM4SF1 ATXN2L SFXN5 ACOX2 POLR2H
APOL2 SCARNA9 FST AKAP8L SLC22A23 ARID3A ALYREF NINJ1 PPP6R3 PRDX1 KPNA4 UBR3 KXD1 IQSEC1 SENP3-EIF4A1 ARAF PSME1 SCAMP4 NPM1 VARS1 SIRAL2 ING5 FN3KRP AK3 ACTN4
BPIFB2 UNC13D DARS1 NFE2L1 ARHGAP18 WNK2 ZNF638 SLC7A5 ACLY BCAM H2AZ1 SCARNA7 SETD4 CDCA7 RPL12 GUSBP11 RPS12 STARD7 CCDC82 NARF MATR3 WDR59 KIF1C TMEM184A DIDO1
PHAF1 FAM168B EVA1A CNDP2 SERBP1 SETD2 ZKSCAN1 KDM4B HNRNPL CMIP PEBP1 ALDH4A1 TXNDC11 SMAD3 ABHD14A-ACY1 RNU6-4P RNU6-761P ARHGAP17 DDX50P1 RAB11FIP3 AK2 U2AF2 RPL13A HGS RFC1
NEK6 MCM7 MTA2 NFAT5 GRTP1 CAMK2N1 OSER1 ESRP2 AGRN BRI3BP AKT1 TRMU POLDIP2 IBTK NCOR2 GTF3C1 GAS2 HSPG2 VASP PRAG1 MAEA TMEM141 CANX KSR1 TF
RPL13 SIVA1 MCM5 UBE2C SH2B1 HP1BP3 CPSF7 BLCAP HCG18 RBBP6 TMEM265 RPRD1B TBCEL PAPOLA NISCH ECI2 ARMH4 AP2A2 TNFAIP3 ATP13A1 NKTR SLC4A2 SEPTIN6 HERPUD1 STARD4
LSR SLC12A7 PPP6R1 CREB3L2 CTSD TAFA5 IGF2BP1 FBRS FARP2 ABCA1 TBC1D7 CTTN RPL17-C18orf32 CHAF1A EML4 DDX50 TMEM245 PSKH1 KIF22 OSBPL10 TPCN1 TRMT2A NIFK MIR194-2HG IPO4
AHSG ROCK2 ARIH2 RPL23 MMD EXOC3L4 PLSCR1 FUS CAMK2G ZC3H18 RTL10 RPS7 TMPO TFDP2 ZNF44 ACTR1B GLYCTK YBX1 ETS2 IGF2 SAP30BP HNRNPC HSPD1 ERGIC1 MAZ
CCNL1 SEPTIN9 RNF149 AAMP ZMYND8 ALS2 CPSF4 RSL1D1 MVD RNU6-9 C8orf44 AGT RO60 CHAMP1 HM13 UBE2I POLR1A CRLF1 PRPF19 ZIM2 RAD23B TBC1D8 PPP2R3B IL17RC SPRY4
ACTR5 AFDN CRAMP1 AOPEP LUC7L CSE1L NDUFA10 RNF43 CTBP1 HMGCS1 WDR90 BAZ2A RN7SL657P CAPN15 GCA SPIRE2 ASPSCR1 GPI RANBP10 LRPAP1 WSB1 HAGH ABHD4 SMLR1 UXS1
HMGA1 A2M CALCRL-AS1 IVD SLC12A4 UBR4 MEMO1 PRR14 SLC6A8 PELP1 SYMPK MIGA2 PPP2R5E ZFPM1 SLC25A10 TCF25 TPTEP2-CSNK1E ELOVL5 AXIN2 ATP1B1 SLC25A13 KANSL3 MAVS CCND1 KRT8
NAPB ZFAND5 NXF1 MORC2 RNF4 JMJD7 PHC2 LARP4B SHPK TRAPPC10 ANKRD36 GPT2 BRD4 SLC6A11 SMOC1 RPLP1 MAMDC4 PEG3 PDXDC1 IGFBP1 PPP6C MRPL55 EIF2AK1 MAGED1 ZMIZ1
RRBP1 ATG9A MRPL52 RXRA SSH3 QARS1 SCN1A TMEM165 HDAC10 PNRC2 FN1 NUDT5 OS9 UBR2 SAR1A HMGXB3 KCMF1 ZDHHC6 RPLP2 FLII HELZ RAD54L STK17A C2orf42 IARS1
GREB1 BAG2 LIN9 COASY ZZZ3 EIF4E2 LASP1 CDK18 NCBP1 ANAPC5 CARHSP1 DDX46 CWF19L1 HNRNPM DNAJC11 TRPC4AP SMPD4BP LDLR NCOA5 ATXN1 NUP210 EPS15L1 TBX3 RNF123 CDV3
CIZ1 YTHDF3 CCHCR1 PCNX3 PLCXD1 MLXIPL TXLNGY RCC1 RC3H2 NFKBIZ AKT2 UBE2M ACY1 RBP4 RPL31 SLC12A9 AFP PRKCSH NHSL1 RNU6-42P RPL35 DAGLB ATAD3B CLK1 ADD1
GFPT1 FBRSL1 JMJD7-PLA2G4B P4HB RERE RMI1 CLIP2 CD59 RNF111 MAU2 TGFBR3 ENO1 UBE2K HAPSTR1 FOXO1 INS-IGF2 TTC31 DDX5 NPLOC4 ISCU TBCD PRPF6 PEX13 GTSE1 VPS41
AGPAT5 MRPL20 CASTOR3P NDRG1 FAM219B SNHG14 RNU6-32P RASGRF2 IGF2BP2 WNK4 SORBS3 COL27A1 CFDP1 CLCN7 ATG4B MAP3K8 GMDS SERPINF1 JAG1 MROH6 EEIG1 CLPTM1 GNAS SSUH2 UBE3C
TKT MBNL3 RNU6-25P APOB COL18A1 STAU1 FMNL2 GPR107 HSP90AB1 DDI2 EIF3A NUP98 UCK2 ECI1 CLPTM1L KCTD20 CDT1 CBFA2T2 GAA RNU6-31P ANKMY1 SIRT7 RBMS1 ADNP GANAB
ARL5A CBX8 RBM25 ACIN1
